hereditary spastic paraplegia 4
Homo sapiens, Rat Genome Database disease ontology annotations

A hereditary spastic paraplegia that is characterized by slowly progressive muscle weakness and spasticity and has material basis in mutation in the SPAST gene on chromosome 2p22.

Identifier: DOID:0110792
Synonyms: autosomal dominant spastic paraplegia 4; autosomal dominant spastic paraplegia type 4; familial spastic paraplegia autosomal dominant 2; FSP2; spastic paraplegia 4; spastic paraplegia type 4
Parent terms: is a autosomal dominant disease; is a hereditary spastic paraplegia
Evidence codes: EXP inferred from experiment; IAGP association of genotype and phenotype; ISS sequence or structural similarity

Genes annotated directly (6):
- PHF6 (PHD finger protein 6): IAGP from ClinVar PMID:12415272
- GNAS (GNAS complex locus): IAGP from ClinVar PMID:23281139
- FGG (fibrinogen gamma chain): IAGP from ClinVar PMID:25741868
- TCF4 (transcription factor 4): IAGP from ClinVar PMID:25741868
- SPAST (spastin): EXP from CTD; IAGP from ClinVar; IAGP from OMIM; 75 more
- COL3A1 (collagen type III alpha 1 chain): IAGP from ClinVar PMID:25741868
